DENND5B
Homo sapiens, miEAA, miRTarBase mature

microRNAs (87):
hsa-miR-101-3p, hsa-miR-6741-3p, hsa-miR-6791-3p, hsa-miR-3650, hsa-let-7g-3p, hsa-miR-93-5p, hsa-let-7a-2-3p, hsa-miR-4290, hsa-miR-4724-5p, hsa-miR-6881-3p, hsa-miR-3182, hsa-miR-569, hsa-miR-4687-5p, hsa-miR-200c-3p, hsa-miR-708-3p, hsa-miR-449b-3p, hsa-miR-8061, hsa-miR-4284, hsa-miR-1976, hsa-miR-7111-3p, hsa-miR-4740-3p, hsa-miR-200b-3p, hsa-miR-8485, hsa-miR-4768-5p, hsa-miR-3121-3p,
hsa-miR-374c-5p, hsa-miR-6890-3p, hsa-miR-4538, hsa-miR-6868-3p, hsa-miR-660-3p, hsa-miR-6829-3p, hsa-miR-20a-5p, hsa-miR-8084, hsa-miR-1304-5p, hsa-miR-429, hsa-miR-670-3p, hsa-miR-4453, hsa-miR-6727-3p, hsa-miR-4722-3p, hsa-miR-6856-3p, hsa-miR-7110-3p, hsa-miR-122-3p, hsa-miR-6833-3p, hsa-miR-323b-3p, hsa-miR-548s, hsa-miR-5190, hsa-miR-6817-3p, hsa-miR-493-3p, hsa-miR-1248, hsa-miR-4438,
hsa-miR-4662a-5p, hsa-miR-377-5p, hsa-miR-1304-3p, hsa-miR-4638-5p, hsa-miR-6086, hsa-miR-7151-3p, hsa-miR-1251-5p, hsa-miR-486-5p, hsa-miR-6853-3p, hsa-miR-4705, hsa-miR-655-5p, hsa-miR-3926, hsa-miR-329-5p, hsa-miR-6747-3p, hsa-miR-20b-5p, hsa-miR-106b-5p, hsa-miR-2053, hsa-miR-4276, hsa-miR-6873-3p, hsa-miR-6780a-3p, hsa-miR-1306-5p, hsa-miR-519d-3p, hsa-miR-1238-3p, hsa-miR-4772-3p, hsa-miR-1307-3p,
hsa-miR-3152-3p, hsa-miR-5094, hsa-miR-582-5p, hsa-miR-4279, hsa-miR-1298-5p, hsa-miR-17-5p, hsa-miR-1914-5p, hsa-miR-600, hsa-miR-655-3p, hsa-miR-1237-3p, hsa-miR-4760-5p, hsa-miR-144-3p
